HuH-1
Homo sapiens, Enrichr library DepMap WG CRISPR Screens Broad CellLines 2019

Set type: genes whose CRISPR knockout reduces the fitness of a cancer cell line
Resource: https://depmap.org/

Genes (316):
SLC25A28, CCDC78, TMEM41B, VPS54, GPR137C, UBE2J2, ACD, HSD11B1L, MRPS2, NDUFB3, ARID3A, CAND1, CEP55, CTNNB1, MTERF4, CTBP2, KMT2D, CDH5, DPPA2, CCDC137, PRKCSH, MAFK, MRPL37, H3C1, MIB1,
HNRNPCL1, DDX28, RAB10, SAMD4A, RPL22L1, MEX3A, TEFM, ATXN7L3, LTBP3, ENKD1, ZNF133, TAPT1, GPR137, DPY30, CEP135, API5, MRPL51, LIN54, ST20, ATP5MC1, FBXO11, ADAT3, LIN52, RER1, RBM15,
MXRA7, WRN, HAPLN2, DDX17, STXBP3, KMT2B, CIT, DERL2, SYVN1, NUP58, UBE2S, BOLA2, CDV3, TUBD1, RAC3, PEF1, EGLN2, ST13, PRODH, HNF1A, COG6, RHEB, MCRS1, NDUFC2, ATP5PB,
MRPL24, TRAPPC2L, UXS1, RPUSD4, NDUFS8, NPIPB6, SPTSSA, DNAJA1, IRS2, COX11, C1orf74, GLRX3, DET1, DDX19B, BRAT1, SLC35B2, COP1, RAD1, VPS4A, TRMT10C, CBLN1, CA5A, ZNF629, PMM2, ZDHHC7,
COPS9, PPIAL4G, HS6ST1, MRPL1, NAGLU, GTF2H2, STT3A, MT2A, DPH5, RDM1, TSC22D2, DPH1, USH1G, ARID1B, SRRD, CCP110, TUBA3D, KRT17, MAP1LC3B, POLG, RPL13A, COX10, C19orf25, HCRTR1, SET,
UCN, SURF4, MAEA, TRIP13, ATP5MG, WBP1L, CARS2, SLC35G6, LAMTOR1, UBE4B, TMEM127, NDUFAF7, PIGV, DDN, EP300, SMURF1, ACOT12, CYP4F11, UFSP2, ESPN, CDH15, IRX3, PFDN4, MAD2L1BP, GABPB1,
MRPS30, NPIPA5, FANCF, STXBP1, COXFA4, SIMC1, CTU1, DNAJB11, COA5, OVCA2, COX6A1, CTAGE9, CEP97, CEP120, NDUFB9, FMO1, PUM1, CELF1, OPA1, HNF4A, SP2, LEMD2, COX19, DNM1, LCE1E,
IRF2BP2, CEBPA, CDS2, MRPS28, TAF4, C16orf86, ENTPD5, MACIR, ATIC, LSM10, ATP5F1A, FOXA2, ARMC5, PIGS, NDUFB7, BMPR1A, MRPL44, FOXL2, CS, SUCO, MOGS, TFAP4, NIPBL, KRTAP9-4, PSMD9,
NME6, SMUG1, ZBTB7A, SLC33A1, SPDYE1, ATXN10, ASNS, ODR4, VPS72, MAFG, SLC25A25, TRIB1, COX4I1, AHCYL1, NRDC, CNPY2, COA6, TRIP6, IGSF3, PYURF, KIF2C, ALDH18A1, CLK2, PAICS, KRTDAP,
NFE2L2, LTB4R2, DDX39B, KIAA1143, UBE2G2, DDA1, SAP130, RRAGA, FDX1, RBX1, RPIA, OR2A1, PIGO, RRAGC, MINDY2, XYLT2, C6orf15, TP53I3, PSAT1, OR4N2, GOLGA8R, HAX1, ATP5PO, SPRING1, TUBA4A,
PNISR, BAMBI, PIK3CA, OST4, TM9SF3, PALB2, MARCHF6, USE1, DDRGK1, TBC1D3F, COX18, PIGH, SOWAHC, SNRPA, ITPA, MGA, TMEM245, SLBP, SLC31A1, USP17L5, MRM2, GANAB, SLX9, ABCG1, PXN,
SNAP29, RPUSD3, KCTD10, ATP5PF, KCNJ4, CYFIP1, HSP90AB1, BORCS8, AMD1, EFR3A, NPIPB5, TMEM240, VPS16, CHKA, TRIM49C, COG7, FLT3, ASF1B, MPHOSPH6, CASC3, ICMT, WDR48, CPAP, MICOS13, MRPL22,
ZNF469, MRPL23, TMED10, ASH2L, PDCD6IP, MYCBP, SQSTM1, UFC1, ANKS6, RHPN1, RBM33, NEMF, SCYL1, BOD1L1, OSBPL9, DPH2
